Organism: Homo sapiens
Source: Enrichr library CCLE Proteomics 2020
Set type: proteins with high abundance in a cell line or tissue by mass spectrometry
Resource: https://portals.broadinstitute.org/ccle

Genes (633):
SHKBP1, GTF2IRD2B, SLC18B1, DHRS3, AASS, ZNF827, TM7SF2, TNFRSF10B, MACROD2, TMEM106A, TNFRSF10C, TLL2, MFSD11, IL4I1, JOSD1, PLEKHG2, ZNF608, HLA-DRA, AMT, ITPRID2, SERPINA5, MSMO1, BST1, SERINC3, ABCA12,
F2RL1, RAB43, SLC2A10, TIMM50, LIPH, KCTD3, YIPF4, MTRES1, TNNT2, SLCO4A1, TSEN54, CEMIP2, SPINT2, RAB12, MICAL2, SLC4A11, SLC35E2B, GPR39, SEC63, ABCG1, ASPHD1, CCRL2, GALNT7, ERN2, CTSZ,
DDX60L, INPP4B, PTP4A3, GALNT8, POGLUT3, CLDN11, SLC39A13, GABARAPL1, EXOC3L4, PSCA, GALNT12, CPNE8, COXFA4L3, TSPAN4, ULBP1, ABAT, PAK4, UFSP2, MIA2, LCN2, TGFBR2, SPANXB1, NPAS2, HOXD8, OGDH,
SLC60A2, ZNF865, PADI2, VEGFA, IRS4, AADAT, ALDH1A3, ANXA6, CASD1, SLAMF6, SAYSD1, HLA-DRB3, SLC38A9, ITGA1, GINM1, HLA-DPB1, CD40, TGFBI, APLP2, DHX58, RAB8B, CLDN18, MTX3, TAP1, CD69,
ANKRD46, ST3GAL2, SLC52A3, TBXAS1, FADS1, SPCS3, SLC25A37, AGPAT1, CD46, PRXL2C, TGFB2, CTHRC1, AP2A2, APOBEC3G, PROSER3, ERLEC1, MCTP2, FICD, SEC11A, SACK1E, RMND5B, LRRC8A, GNA15, MMP14, LNPEP,
ADCY3, TMEM39A, LRRC8C, DEF8, OSBPL3, PIEZO1, PTPRH, SAA2, CYBA, PEX11G, UXS1, HEG1, EDIL3, FYCO1, CHST14, CXCL6, SLC35F2, ZDHHC24, RPGRIP1L, DOCK9, INF2, FUT3, LNX1, APOL6, APP,
SARS2, SGSM1, PRSS21, NOL4, TMC6, SIPA1L1, SEMA7A, ATL1, TMC5, PEX13, SHANK3, GNB4, TMEM109, LCP1, ABCC10, ENPEP, SV2A, FDFT1, CCDC149, CLSTN1, SEC61A1, TFB1M, ITPRIPL2, TMEM59, APOL1,
ECE1, CDC50A, CACNA2D2, TNFRSF21, GPRIN2, GATA3, OSMR, SEL1L3, RHOBTB3, AFDN, PAQR7, NR2F2, ATP2C2, RTN2, COL16A1, PLAT, CUL7, BMAL2, TMEM45B, TMEM67, B4GALT5, CLSTN3, DNAJC10, DHCR7, HLA-B,
OAT, ALOX5, RADX, TMED5, MESD, CNPY3, SCNN1A, CMTM4, SCARF1, PDIA6, LRMDA, SERPING1, ITGB8, CMAS, CXCL3, DBX1, GDA, EPHA7, ZDHHC2, PDE8B, TRIML2, TNIP1, TMBIM1, COP1, SERINC1,
GNE, UBXN4, CST6, HDAC9, IGF2BP3, RINL, ELN, SEMA3A, F3, ADAM8, REEP5, HOXB8, MACF1, HMOX2, SLC41A2, PLXNB2, ETV6, PLSCR1, GPX7, CDR2, UBXN2A, KRCC1, TCEA2, RBM26, SC5D,
IRAK2, CHD2, CIRSR, LAMA5, RHBDL2, ADGRV1, CD151, RRP36, COL8A1, TMEM87B, ESRRB, SDCBP, PTPRM, HLA-F, KCNQ1, ATP11A, RNGTT, HSD17B12, PSMB10, RASSF3, ALG8, SLC50A1, PRSS12, RB1CC1, MELTF,
LRRK2, LRRN1, CMTM6, SPRR1A, ACKR2, BPIFB2, RHOT2, ZFAT, TRIM39, TNFRSF11B, SLC45A4, SPANXC, KRAS, MACC1, PIGH, TMEM129, KPNA5, MANEA, PRSS2, SRPRA, DCAF17, FOLH1, ZDHHC20, CUL9, PLXNA1,
DHRS9, RYK, SLC19A2, SLC35H1, ARPP21, TMEM181, SLCO3A1, C19orf47, RSAD2, SLC30A7, PSMB9, DET1, FAR2, RTN4IP1, TTYH3, SDHAF4, LY6D, ITM2C, PDIA5, COCH, DAPP1, LRP5, ITM2B, PRRG1, ADH7,
NDFIP2, FST, PDE6C, JPH3, FNDC3B, PCDHGA10, PANX1, GALNT10, GBP6, SPRED1, COQ8B, PRKCH, ERAP2, STEAP3, SHISA2, IGFBP3, AGRN, JCAD, MYH7, APOL2, TLNRD1, METRNL, EFEMP1, PDGFC, VEPH1,
EYA1, ARMCX1, RAC2, GIPC3, NBN, AMPD1, DHRSX, H2AB2, FAM186A, ACVR1, PRSS3, BCAT1, SLC7A1, MTHFD1L, ITGAV, CXCL5, TIMP2, FA2H, PLTP, MME, SULT2A1, TMED1, CMTM5, CLN6, HVCN1,
CERK, FBRSL1, GATA4, CILP2, PTPRJ, HLA-C, ZDHHC13, SOWAHB, RTN4, HYOU1, TPRA1, DNAJB14, GALNT16, SATB2, CARD11, ARAP2, PDIA4, CRACR2B, MFGE8, TMEM128, NOTCH2, ABTB2, SLC37A2, SORBS2, SUCO,
ECH1, HSP90B1, IGF2BP2, MAML2, MUC5AC, ADGRF1, UFL1, SOX7, ZBED5, SLC22A3, LGR4, TMTC2, AFAP1L1, SPCS2, RAB6B, UST, ITPKC, RHBDD3, PPP4R4, BACH1, PMEPA1, TAPBP, LGMN, LRP10, LMF1,
TMEM51, RNF145, ELOVL7, ZFYVE21, RAB4B, NT5E, HLA-E, FBLN1, STS, COL6A1, VAMP3, TCN2, FAM174B, TAPBPL, STARD3NL, DTX2, LRFN1, ALAS1, LRIG1, SPRED2, PPIB, SNPH, MAN2A2, QSOX1, LRP8,
PCDH7, NHERF2, JDP2, ACCS, GSDMB, MSANTD4, NCCRP1, ENTPD3, DAGLA, GPR155, ZDHHC23, SUPT5H, NTN1, CTSS, JPH2, STRA6, ANKRD36, ZDHHC7, DDO, CCN1, FBXO17, CD274, ZNF701, B3GALT5, YIPF2,
LOX, CORO2B, THBS2, INHBA, GNB1, CST4, TTC7B, ADM, PIGQ, SPRY1, CDIP1, TRIM15, YIPF3, IL32, EZHIP, TAP2, VPS9D1, DCBLD2, APOL3, SCARF2, TMC4, LIFR, MLLT3, CEACAM7, B2M,
FSTL1, SPTLC3, FAR1, CX3CL1, TMPRSS2, CA3, ELOVL6, SGMS2, ATP13A3, SEC61B, RGS17, STRADB, ERGIC2, SLC35A1, CFB, LRIG3, FUT8, TIGD2, CLDN12, ATP13A2, NOL4L, RAB31, LPCAT1, PDIA3, PRLR,
NXF2, HSPG2, TMEM184A, CDH6, VSTM2L, HS3ST1, NICOL1, TGFA, ST3GAL1, BCL2L14, LCK, MMP7, OSBPL5, IGFBP1, SYNGR3, MOGS, PLD3, TPBG, PRSS22, LIPT2, KMT2B, CYP3A5, TRPV2, RNF13, PEAR1,
WFDC2, ERGIC3, B4GALT6, NID1, FXR1, ERN1, DLAT, ALOX5AP, LRCH4, ZNF592, MXRA5, TEX15, RARRES1, CLEC3B, FER1L6, CREBRF, TACC1, THBS1, MASP1, DENND2B, CYBRD1, SCEL, TUSC2, LSS, GREM1,
LAMP3, ATP2B2, TMEM41B, GATM, SLFN5, TINAGL1, DNAJC3, TMEM33, HERPUD2, SLC39A7, PROM1, LDLR, ITGB1, RBMS2, ADAM9, APOA2, LMTK3, AMFR, ADAM17, LAPTM5, CYP27A1, TPCN1, KRT72, BPIFB1, RHBDF2,
MARCHF7, CCPG1, SAMD4B, EMB, TAF1A, MUC4, EREG, SAA1, MCTP1, ATP11B, IDUA, POFUT2, TLR2, FCGBP, SLC43A3, TNFRSF10A, ITGA2, GRAMD1A, PORCN, ZDHHC14, CPD, CARD9, JSRP1, PDP1, LTBP3,
SGPP2, ENTPD4, PLD1, PHRF1, TCN1, STK31, IL1A, SLIT1

Set: SU8686 PANCREAS TenPx12
